# ONECUT2 (one cut homeobox 2) (part 5 of 5)

Organism: Homo sapiens
Source: GTRD 20.06
Method: at least one ChIP-seq meta-cluster of the factor in the promoter, -1000 to +100 bp from the transcription start site

Bound genes, continued:
RNA5SP365 RNA5SP371 RNA5SP40 RNA5SP406 RNA5SP410 RNA5SP411 RNA5SP429 RNA5SP435 RNA5SP44 RNA5SP443 RNA5SP444 RNA5SP47 RNA5SP476 RNA5SP48 RNA5SP483 RNA5SP487 RNA5SP489 RNA5SP492 RNA5SP507 RNA5SP51 RNA5SP512 RNA5SP56 RNA5SP60 RNA5SP76 RNA5SP87
RNASE11 RNASE3 RNASE4 RNASE7 RNASEH2B RNASEL RNASET2 RND3 RNF10 RNF11 RNF111 RNF114 RNF115 RNF125 RNF128 RNF13 RNF130 RNF138 RNF141 RNF144A RNF145 RNF146 RNF149 RNF157 RNF167
RNF170 RNF181 RNF182 RNF185 RNF186 RNF187 RNF19A RNF2 RNF20 RNF212 RNF212B RNF213 RNF215 RNF216P1 RNF24 RNF32-DT RNF34 RNF38 RNF4 RNF41 RNF43 RNF44 RNF7 RNFT1 RNFT1-DT
RNFT2 RNMT RNPC3 RNPC3-DT RNPEPL1 RNPS1 RNU1-108P RNU1-132P RNU1-133P RNU1-149P RNU1-155P RNU1-29P RNU1-93P RNU11 RNU11-5P RNU12 RNU2-11P RNU2-14P RNU2-17P RNU2-19P RNU2-24P RNU2-27P RNU2-32P RNU2-33P RNU2-39P
RNU2-40P RNU2-42P RNU2-43P RNU2-46P RNU2-48P RNU2-51P RNU2-54P RNU2-60P RNU2-63P RNU2-69P RNU2-71P RNU2-7P RNU4-1 RNU4-12P RNU4-14P RNU4-15P RNU4-16P RNU4-18P RNU4-2 RNU4-25P RNU4-26P RNU4-31P RNU4-38P RNU4-39P RNU4-42P
RNU4-47P RNU4-49P RNU4-59P RNU4-67P RNU4-72P RNU4-75P RNU4-85P RNU4-86P RNU4-89P RNU4-90P RNU4-92P RNU4ATAC RNU4ATAC11P RNU4ATAC2P RNU4ATAC3P RNU4ATAC5P RNU5A-1 RNU5A-8P RNU5B-1 RNU5D-1 RNU5E-1 RNU5E-4P RNU5E-6P RNU5E-7P RNU5F-1
RNU5F-7P RNU5F-8P RNU6-1007P RNU6-1008P RNU6-1011P RNU6-1013P RNU6-101P RNU6-1034P RNU6-1039P RNU6-1040P RNU6-1062P RNU6-1064P RNU6-1067P RNU6-1079P RNU6-1080P RNU6-1081P RNU6-1086P RNU6-1091P RNU6-1095P RNU6-1108P RNU6-1116P RNU6-1119P RNU6-1129P RNU6-1141P RNU6-1145P
RNU6-1150P RNU6-1158P RNU6-1165P RNU6-1167P RNU6-116P RNU6-1174P RNU6-1177P RNU6-117P RNU6-1181P RNU6-1197P RNU6-1201P RNU6-1207P RNU6-1208P RNU6-1214P RNU6-121P RNU6-1220P RNU6-122P RNU6-1234P RNU6-1243P RNU6-1246P RNU6-1250P RNU6-1258P RNU6-1261P RNU6-1270P RNU6-1281P
RNU6-1290P RNU6-1303P RNU6-1304P RNU6-1318P RNU6-1320P RNU6-1325P RNU6-1327P RNU6-1328P RNU6-14P RNU6-161P RNU6-171P RNU6-172P RNU6-187P RNU6-193P RNU6-195P RNU6-199P RNU6-200P RNU6-202P RNU6-205P RNU6-218P RNU6-219P RNU6-228P RNU6-239P RNU6-251P RNU6-269P
RNU6-270P RNU6-285P RNU6-288P RNU6-291P RNU6-321P RNU6-331P RNU6-335P RNU6-344P RNU6-346P RNU6-347P RNU6-34P RNU6-363P RNU6-365P RNU6-369P RNU6-378P RNU6-37P RNU6-380P RNU6-399P RNU6-409P RNU6-40P RNU6-413P RNU6-418P RNU6-424P RNU6-425P RNU6-430P
RNU6-433P RNU6-435P RNU6-438P RNU6-444P RNU6-450P RNU6-45P RNU6-461P RNU6-462P RNU6-464P RNU6-47P RNU6-497P RNU6-4P RNU6-518P RNU6-520P RNU6-523P RNU6-524P RNU6-527P RNU6-530P RNU6-532P RNU6-563P RNU6-574P RNU6-575P RNU6-592P RNU6-598P RNU6-601P
RNU6-605P RNU6-611P RNU6-621P RNU6-627P RNU6-628P RNU6-632P RNU6-638P RNU6-642P RNU6-645P RNU6-652P RNU6-653P RNU6-658P RNU6-662P RNU6-663P RNU6-665P RNU6-669P RNU6-679P RNU6-681P RNU6-682P RNU6-697P RNU6-7 RNU6-714P RNU6-720P RNU6-723P RNU6-724P
RNU6-730P RNU6-732P RNU6-742P RNU6-743P RNU6-761P RNU6-771P RNU6-775P RNU6-783P RNU6-784P RNU6-787P RNU6-789P RNU6-798P RNU6-800P RNU6-809P RNU6-810P RNU6-818P RNU6-820P RNU6-823P RNU6-824P RNU6-836P RNU6-837P RNU6-838P RNU6-851P RNU6-856P RNU6-85P
RNU6-864P RNU6-874P RNU6-876P RNU6-877P RNU6-889P RNU6-907P RNU6-909P RNU6-90P RNU6-916P RNU6-918P RNU6-925P RNU6-927P RNU6-931P RNU6-932P RNU6-939P RNU6-943P RNU6-945P RNU6-948P RNU6-951P RNU6-952P RNU6-953P RNU6-961P RNU6-968P RNU6-972P RNU6-985P
RNU6-987P RNU6-988P RNU6-996P RNU6-999P RNU6ATAC28P RNU6ATAC36P RNU6ATAC37P RNU6ATAC39P RNU6ATAC40P RNU6ATAC42P RNU7-1 RNU7-113P RNU7-115P RNU7-116P RNU7-11P RNU7-121P RNU7-123P RNU7-143P RNU7-159P RNU7-170P RNU7-175P RNU7-187P RNU7-195P RNU7-197P RNU7-19P
RNU7-20P RNU7-26P RNU7-3P RNU7-40P RNU7-42P RNU7-48P RNU7-55P RNU7-57P RNU7-59P RNU7-70P RNU7-71P RNU7-87P RNVU1-1 RNVU1-14 RNVU1-15 RNVU1-19 RNVU1-28 RNVU1-2A RNVU1-34 RNVU1-4 RNY1 RNY1P10 RNY1P13 RNY1P15 RNY1P16
RNY1P6 RNY3 RNY3P12 RNY3P2 RNY3P4 RNY3P7 RNY3P9 RNY4 RNY4P20 RNY4P37 RNY4P7 RO60 ROBO1 ROBO2 ROBO4 ROCK1 ROCK1P1 ROCK2 ROGDI ROMO1 ROR1 ROR1-AS1 ROR2 RORA RORA-AS1
RORA-AS2 ROS1 RP9P RPA3 RPAIN RPAP2 RPAP3 RPF2 RPGR RPGRIP1 RPGRIP1L RPH3AL RPL10A RPL10AP6 RPL10AP9 RPL10P18 RPL10P4 RPL10P7 RPL11P1 RPL12 RPL12P25 RPL12P5 RPL13AP21 RPL14 RPL14P1
RPL14P2 RPL15P20 RPL17 RPL17-C18orf32 RPL17P17 RPL17P24 RPL17P29 RPL17P48 RPL17P50 RPL18 RPL18AP9 RPL18P8 RPL19 RPL19P1 RPL19P11 RPL19P14 RPL19P2 RPL19P5 RPL19P9 RPL21P105 RPL21P119 RPL21P12 RPL21P122 RPL21P128 RPL21P131
RPL21P18 RPL21P2 RPL21P24 RPL21P26 RPL21P27 RPL21P4 RPL21P42 RPL21P43 RPL21P49 RPL21P66 RPL21P7 RPL21P78 RPL21P99 RPL22 RPL22L1 RPL22P16 RPL22P2 RPL23 RPL23A RPL23AP18 RPL23AP42 RPL23AP48 RPL23AP61 RPL23AP66 RPL23AP77
RPL23AP97 RPL23P11 RPL23P4 RPL23P7 RPL24 RPL24P5 RPL24P8 RPL26 RPL26P29 RPL27 RPL27P1 RPL27P3 RPL28 RPL30 RPL31P23 RPL31P28 RPL31P30 RPL31P39 RPL31P43 RPL31P49 RPL31P9 RPL32P14 RPL32P22 RPL32P29 RPL32P3
RPL32P30 RPL34P12 RPL34P18 RPL34P26 RPL34P28 RPL34P29 RPL34P30 RPL35A RPL35AP29 RPL35AP4 RPL35P9 RPL36 RPL36AL RPL36AP1 RPL36AP11 RPL36AP29 RPL36AP32 RPL36AP41 RPL36P1 RPL36P11 RPL36P17 RPL36P19 RPL37 RPL3P4 RPL3P8
RPL3P9 RPL4 RPL41P2 RPL4P2 RPL4P4 RPL5P11 RPL5P14 RPL5P19 RPL5P24 RPL5P26 RPL5P28 RPL5P6 RPL5P8 RPL6P21 RPL6P23 RPL6P6 RPL7 RPL7A RPL7AP16 RPL7AP20 RPL7AP26 RPL7AP47 RPL7AP80 RPL7L1 RPL7L1P12
RPL7L1P21 RPL7P1 RPL7P11 RPL7P22 RPL7P23 RPL7P38 RPL7P39 RPL7P44 RPL7P56 RPL7P7 RPL7P9 RPL9P12 RPL9P15 RPL9P27 RPL9P32 RPLP0P12 RPLP0P2 RPLP1P9 RPLP2P1 RPN1 RPN2 RPP14 RPP38 RPP38-DT RPP40P1
RPPH1 RPPH1-2P RPRD1A RPRD1B RPRD2 RPS10P15 RPS10P20 RPS10P26 RPS10P8 RPS11 RPS12 RPS12P13 RPS12P24 RPS13 RPS13P6 RPS15A RPS15AP12 RPS15AP19 RPS15AP23 RPS15AP28 RPS15AP29 RPS15AP30 RPS17P5 RPS18P2 RPS19
RPS19P1 RPS19P7 RPS2 RPS20P20 RPS20P23 RPS20P25 RPS21 RPS21P7 RPS23P3 RPS24 RPS24P12 RPS24P4 RPS25P7 RPS26 RPS26P12 RPS26P49 RPS27 RPS27AP12 RPS27AP19 RPS27AP4 RPS27AP6 RPS27L RPS27P1 RPS28 RPS29
RPS29P14 RPS29P19 RPS29P4 RPS2P23 RPS2P46 RPS3AP11 RPS3AP23 RPS3AP28 RPS3AP34 RPS3AP37 RPS3AP43 RPS3AP53 RPS3AP55 RPS3P2 RPS3P7 RPS4XP13 RPS4XP14 RPS4XP18 RPS4XP5 RPS4XP8 RPS4Y1 RPS5P4 RPS5P5 RPS6 RPS6KA2
RPS6KA5 RPS6KA6 RPS6KB1 RPS6KB2 RPS6KC1 RPS6P10 RPS6P11 RPS7 RPS7P10 RPS8 RPS9P3 RPSAP12 RPSAP27 RPSAP31 RPSAP40 RPSAP43 RPSAP48 RPSAP52 RPSAP54 RPUSD4 RRAGA RRAGAP1 RRAGC RRAGC-DT RRAS2
RRBP1P1 RREB1 RRH RRM1 RRM2 RRM2B RRM2P2 RRP15 RRP1B RRP8 RSAD1 RSAD2 RSBN1L RSF1 RSKR RSL24D1 RSPH14 RSPH3 RSPH4A RSPRY1 RSRC1 RSRC2 RSRP1 RSU1 RTL9
RTN4 RTRAF RTTN RUBCN RUFY1 RUFY2 RUFY3 RUMY2 RUNDC1 RUNX1T1 RUSC1 RUSC1-AS1 RUSC2 RUVBL1 RUVBL2P1 RWDD1 RWDD4 RXFP1 RXRA RXRB RXRG RYK RYR2 RYR3 S100A1
S100A10 S100A11 S100A11P5 S100A13 S100A2 S100A3 S100A4 S100B S100G S100PBP SAA4 SAAL1 SACK1A SACK1A-AS1 SACM1L SAE1 SAFB SAFB2 SALL4 SALL4P1 SALL4P5 SALRNA3 SAMD11 SAMD13 SAMD15
SAMD4A SAMD4B SAMD5 SAMD8 SAMD9 SAMD9L SAMHD1 SAP18 SAP30 SAP30-DT SAPCD2 SAR1B SARDH SARM1 SART3 SASH1 SASS6 SAT1 SATB1 SAV1 SAXO1 SAXO2 SAXO4 SAXO6 SAYSD1
SBDSP1 SBF2 SBF2-AS1 SBNO1-AS1 SBNO2 SBSN SBSPON SC5D SCAF1 SCAF11 SCAF8 SCAMP1 SCAMP1-AS1 SCAND1 SCAND3 SCAP SCAPER SCARA5 SCARNA13 SCARNA2 SCARNA21B SCART1 SCAT2 SCAT8 SCFD1
SCFD2 SCG2 SCG5 SCGB1D2 SCGB1D5P SCGB2A2 SCGB2B2 SCHIP1 SCIN SCLT1 SCMH1 SCML2 SCML4 SCN1A SCN2A SCN3A SCN4B SCN8A SCN9A SCNN1A SCNN1G SCO1 SCO2 SCOC SCP2
SCPEP1 SCRIB SCRT1 SCTR SCUBE1-AS1 SCYL2 SDAD1 SDAD1P1 SDC2 SDCBP SDCBP2 SDCCAG8 SDE2 SDF2 SDHA SDHAF3 SDHAP2 SDHC SDHD SDK1 SDK2 SDK2-AS1 SDR16C6P SDR39U1 SEC11C
SEC14L1 SEC22A SEC22B SEC22C SEC23B SEC23IP SEC24AP1 SEC24C SEC24D SEC31A SEC31B SEC61A1 SEC62 SECISBP2 SECISBP2L SECTM1 SEH1L SEL1L2 SEL1L3 SELENBP1 SELENOI SELENOK SELENOP SELL SELP
SELPLG SEM1 SEMA3C SEMA3E SEMA4B SEMA4D SEMA5A SEMA5A-AS1 SEMA5B SEMA6A SEMA6A-AS1 SEMA6A-AS2 SEMA6B SEMA6D SEMA6D-AS2 SEMG1 SENP3 SENP5 SENP6 SENP7 SENP8 SEPHS1 SEPHS2 SEPSECS SEPTIN11
SEPTIN2 SEPTIN7 SEPTIN7-DT SEPTIN7P12 SEPTIN7P2 SEPTIN7P8 SEPTIN8 SEPTIN9 SEPTIN9-DT SERAC1 SERBP1 SERGEF SERINC2 SERINC5 SERP1 SERPINA3 SERPINB1 SERPINB10 SERPINB11 SERPINB13 SERPINB5 SERPINB6 SERPINB7 SERPINB8 SERPINE2
SERPINE3 SERPING1 SERPINI2 SERTAD2 SERTAD3 SERTAD3-AS1 SERTAD4 SESN1 SESN2 SESN3 SESTD1 SET SETD2 SETD4 SETD5 SETD6 SETDB1 SETDB2 SETMAR SETX SEZ6L2 SF1 SF3A2 SF3A3 SF3B1
SF3B2 SF3B3 SF3B5 SF3B6 SFI1 SFMBT1 SFMBT2 SFPQ SFR1 SFRP4 SFT2D1 SFT2D3 SFTPC SFXN1 SFXN2 SGCE SGIP1 SGK1 SGK2 SGK3 SGMS1 SGMS2 SGO1 SGO2 SGPL1
SGPP1 SGTB SH2D4A SH2D4B SH2D6 SH3BGR SH3BGRL SH3BGRL3 SH3BP5L SH3D19 SH3GLB2 SH3KBP1 SH3PXD2A SH3PXD2A-AS1 SH3PXD2B SH3RF2 SH3TC2 SH3TC2-DT SH3YL1 SHANK2 SHARPIN SHC3 SHC4 SHCBP1 SHE
SHF SHMT1 SHOC1 SHOC2 SHPRH SHROOM3 SHTN1 SI SIAH1 SIAH2 SIAH3 SIDT1 SIDT2 SIK2 SIK3 SIL1 SIMC1 SIN3A SINHCAF SINHCAFP3 SIPA1L1 SIPA1L1-AS1 SIPA1L2 SIPA1L3 SIRAL1
SIRAL2 SIRPG SIRPG-AS1 SIRT1 SIRT7 SIX1 SIX6 SKA1 SKA2 SKA3 SKAP1 SKAP1-AS2 SKAP2 SKI SKIC3 SKIC8 SKIDA1 SKIL SKP1 SKP1P4 SLAIN2 SLAMF7 SLAMF8 SLC10A6 SLC11A2
SLC12A1 SLC12A3 SLC12A8 SLC13A3 SLC13A4 SLC13A5 SLC14A1 SLC14A2 SLC15A2 SLC15A3 SLC15A4 SLC16A1 SLC16A14 SLC16A9 SLC17A2 SLC17A4 SLC17A5 SLC17A8 SLC18A1 SLC18B1 SLC1A1 SLC1A2 SLC1A3 SLC1A4 SLC1A6
SLC20A1 SLC20A2 SLC22A10 SLC22A11 SLC22A17 SLC22A2 SLC22A20P SLC22A23 SLC22A24 SLC22A5 SLC22A9 SLC23A1 SLC23A2 SLC24A1 SLC24A4 SLC25A11 SLC25A12 SLC25A13 SLC25A17 SLC25A18 SLC25A18P1 SLC25A19 SLC25A21 SLC25A23 SLC25A24
SLC25A25 SLC25A26 SLC25A27 SLC25A3 SLC25A32 SLC25A36 SLC25A37 SLC25A38 SLC25A39P2 SLC25A4 SLC25A40 SLC25A45 SLC25A51 SLC25A51P2 SLC25A5P5 SLC25A6P3 SLC26A2 SLC26A5 SLC26A7 SLC26A8 SLC27A4 SLC27A5 SLC28A3-AS1 SLC29A1 SLC29A2
SLC29A3 SLC2A2 SLC2A4 SLC2A5 SLC2A9 SLC2A9-AS1 SLC30A1 SLC30A10 SLC30A5 SLC30A6 SLC30A7 SLC30A9 SLC31A1 SLC31A2 SLC33A1 SLC35A2 SLC35A3 SLC35A5 SLC35B4 SLC35C1 SLC35D1 SLC35D2 SLC35D4 SLC35E1 SLC35E3
SLC35F2 SLC35F5 SLC35G2 SLC35H1 SLC36A1 SLC36A4 SLC38A1 SLC38A11 SLC38A2 SLC38A2-AS1 SLC38A4 SLC38A6 SLC38A7 SLC38A9 SLC39A1 SLC39A10 SLC39A11 SLC39A13 SLC39A14 SLC39A7 SLC39A8 SLC39A9 SLC40A1 SLC41A1 SLC41A3
SLC43A1 SLC43A2 SLC44A2 SLC44A3 SLC44A3-AS1 SLC45A4 SLC46A1 SLC47A1 SLC49A4 SLC4A11 SLC4A2 SLC4A3 SLC4A4 SLC4A7 SLC4A8 SLC4A9 SLC51A SLC51B SLC5A3 SLC5A6 SLC5A8 SLC6A15 SLC6A17-AS1 SLC6A9 SLC71A2
SLC75A1 SLC7A11 SLC7A11-AS1 SLC7A2-IT1 SLC7A6 SLC7A7 SLC7A8 SLC9A1 SLC9A5 SLC9A6 SLC9A9 SLC9B1 SLC9B2 SLC9D1 SLCO1B1 SLCO1B3 SLCO5A1 SLCO5A1-AS1 SLEAR SLF1 SLF2 SLFN12 SLFN12L SLIRP SLIT2
SLITRK6 SLMAP SLPI SLTM SLU7 SMAD1 SMAD2 SMAD3 SMAD3-AS1 SMAD4 SMAD5 SMAD7 SMARCA2 SMARCA4 SMARCAD1 SMARCAD1-DT SMARCB1 SMARCC1 SMARCC2 SMARCD1 SMARCD2 SMARCD3 SMARCE1 SMARCE1P1 SMC1B
SMC4 SMC5 SMCHD1 SMCO2 SMCP SMG1 SMG1P3 SMG1P7 SMG5 SMG6 SMG7 SMG7-AS1 SMIM10 SMIM10L1 SMIM10L2B SMIM12 SMIM13 SMIM14 SMIM14-DT SMIM15 SMIM20 SMIM26 SMIM28 SMIM30 SMIM31
SMIM36 SMIM7 SMNDC1 SMPD3 SMPD4 SMPD4BP SMPDL3B SMU1 SMUG1 SMURF2 SMYD3 SNAI1 SNAI3-AS1 SNAP23 SNAP25-AS1 SNAP47 SNAPC3 SNAPC5 SNAPC5P1 SNCAIP SNCAIP-AS3 SNCG SND1 SND1-IT1 SNHG1
SNHG10 SNHG11 SNHG16 SNHG17 SNHG29 SNHG3 SNHG32 SNHG4 SNHG7 SNORA13 SNORA15 SNORA15B-2 SNORA18 SNORA20 SNORA21 SNORA24B SNORA25 SNORA28 SNORA29 SNORA30B SNORA31 SNORA32 SNORA38 SNORA41B SNORA50B
SNORA55 SNORA57 SNORA6 SNORA60 SNORA70H SNORA71A SNORA72 SNORA73B SNORA74 SNORA74A SNORA74D SNORA78 SNORA80B SNORD10 SNORD101 SNORD108 SNORD11 SNORD111 SNORD113-1 SNORD113-2 SNORD113-5 SNORD113-7 SNORD113-8 SNORD113-9 SNORD114-1
SNORD114-10 SNORD114-11 SNORD114-15 SNORD114-16 SNORD114-17 SNORD114-18 SNORD114-19 SNORD114-2 SNORD114-22 SNORD114-23 SNORD114-24 SNORD114-27 SNORD114-28 SNORD114-29 SNORD114-31 SNORD114-5 SNORD114-6 SNORD118 SNORD121A SNORD13 SNORD13D SNORD13E SNORD13P3 SNORD14E SNORD17
SNORD18B SNORD18C SNORD19 SNORD1C SNORD21 SNORD28 SNORD30 SNORD38A SNORD38B SNORD38C SNORD38D SNORD42A SNORD45B SNORD45C SNORD46 SNORD48 SNORD49A SNORD4A SNORD4B SNORD5 SNORD50B SNORD52 SNORD55 SNORD58A SNORD58B
SNORD59A SNORD6 SNORD65 SNORD70B SNORD71 SNORD72 SNORD73B SNORD9 SNORD92 SNPH SNRK SNRNP27 SNRNP40 SNRNP48 SNRNP70 SNRPA1 SNRPA1-DT SNRPB SNRPB2 SNRPBP1 SNRPD1 SNRPD3 SNRPE SNRPF-DT SNRPGP16
SNTB1 SNTB2 SNTG1 SNTG2 SNU13 SNX1 SNX10 SNX11 SNX13 SNX14 SNX16 SNX18 SNX19 SNX2 SNX21 SNX24 SNX27 SNX29 SNX29P2 SNX3 SNX31 SNX5 SNX8 SOAT1 SOCS2
SOCS3-DT SOCS4 SOCS6 SOCS7 SOD1 SOD2 SOD3 SORBS1 SORBS2 SORBS3 SORD SORL1-AS1 SORT1 SOS1 SOWAHB SOX13 SOX2-OT SOX4 SOX5 SOX6 SOX9-AS1 SP100 SP4 SP8 SPACA6
SPAG1 SPAG16 SPAG17 SPAG4 SPAG5 SPAG9 SPAM1 SPANXN3 SPARC SPART SPAST SPATA1 SPATA13 SPATA16 SPATA17 SPATA18 SPATA2 SPATA20 SPATA3 SPATA31F3 SPATA31G1 SPATA46 SPATA6 SPATA6L SPATA7
SPATS1 SPATS2 SPATS2L SPCS2 SPCS2P1 SPCS3 SPDL1 SPDYE3 SPECC1 SPECC1P2 SPEF2 SPEG SPEN SPESP1 SPG11 SPG21 SPHK2 SPICE1 SPICP4 SPIDR SPIN1 SPIN2B SPIN4 SPINK13 SPINK5
SPINK8 SPINT2 SPIRE1 SPMIP10 SPMIP11 SPMIP2 SPOP SPOPL SPP2 SPPL2A SPRED1 SPRED2 SPRED3 SPRING1 SPRTN SPRY1 SPRYD7 SPSB1 SPSB4 SPTAN1 SPTBN2 SPTLC2 SPTLC3 SPX SQLE
SQLE-DT SQSTM1 SRBD1 SRCAP SRD5A3 SRD5A3-AS1 SREBF2 SREK1 SRF SRFBP1 SRGAP2 SRGAP2C SRGAP3 SRI SRP14-DT SRP14P4 SRP19 SRP54 SRP68 SRP72 SRP72P2 SRP9 SRPK2 SRR SRRM1
SRRM2 SRSF1 SRSF10 SRSF11 SRSF2 SRSF4 SRSF5 SRSF8 SRSF9 SSBL3P SSBP1 SSBP2 SSBP3 SSH1 SSNA1 SSPN SSPN-AS1 SSR1 SSR2 SSR4 SSR4P1 SSRP1 SSTR5 SSTR5-AS1 SSU72L6
SSUH2 SSX2IP SSX3 ST13 ST13P19 ST18 ST18-AS3 ST20 ST20-MTHFS ST3GAL1 ST3GAL3 ST3GAL6 ST6GAL1 ST6GALNAC2P1 ST6GALNAC5 ST7-AS2 ST7-OT4 ST7L ST8SIA1 ST8SIA2 ST8SIA3 STAB2 STAG1 STAG1-DT STAG2
STAM STAMBP STAMBPL1 STAP2 STARD13 STARD13-AS STARD3 STARD5 STARD6 STARD7 STAT1 STAT2 STAT3 STAT4-AS1 STAT5B STAU1 STAU2 STAU2-AS1 STC1 STEAP1 STEAP1B-AS1 STEAP2 STIL STIM1 STIM2
STIP1 STK10 STK11IP STK16 STK17A STK24 STK3 STK32B STK32C STK33 STK35 STK38L STK4 STK4-DT STK40 STMN1 STMND1 STMP1 STN1 STOML1 STON2 STOX2 STPG1 STPG2 STPG4
STRA6 STRADA STRADB STRAP STRIP1 STRN STRN3 STT3A STT3A-AS1 STT3B STUM STX12 STX17 STX18 STX18-AS1 STX19 STX2 STX3 STX6 STXBP1 STXBP2 STXBP3 STXBP4 STXBP5 STXBP5-AS1
STXBP5L STYK1 STYX STYXL1 SUB1 SUCLA2 SUCLG1 SUCLG2-DT SUCO SUFU SUGCT SULF1 SULF2 SULT1C2 SULT1D1P SULT1D1P2 SULT6B1 SUMO2P14 SUN1 SUN2 SUN3 SUPT16H SUPT20H SUPT3H SUPT5H
SUPT6H SUSD1 SUSD3 SUSD6 SUZ12 SV2C SVBP SVEP1 SVIL SVIP SVOPL SWAP70 SWSAP1 SYBU SYCP1 SYCP2 SYF2P1 SYNE1 SYNE2 SYNJ1 SYNJ2BP SYNJ2BP-COX16 SYNPO SYNPR-AS1 SYNRG
SYPL1 SYPL1P1 SYPL1P2 SYS1 SYT1 SYT12 SYT16 SYT17 SYT4 SYT8 SYTL2 SYTL5 SZT2 TAAR1 TAAR3P TAAR5 TAAR6 TAB3 TACC1 TACC2 TACC3 TACO1 TACR1-AS1 TADA1 TADA2A
TADA3 TAF10 TAF11 TAF12 TAF15 TAF1A TAF1A-AS1 TAF1D TAF2 TAF3 TAF4 TAF4B TAF5L TAFA1 TAFA2 TAGAP-AS1 TAGLN2 TAGLN3 TAL2 TALDO1 TAMALIN TAMM41 TANC1 TANC2 TANGO6
TANK TAOK1 TAOK3 TAPT1 TARDBP TARID TARS1 TARS3 TAS1R1 TAS2R1 TAS2R10 TAS2R12P TAS2R2 TAS2R63P TAS2R7 TASOR TASOR2 TASP1 TATDN1 TATDN2 TAX1BP1 TAX1BP1-AS1 TBC1D1 TBC1D10A TBC1D12
TBC1D14 TBC1D15 TBC1D16 TBC1D17 TBC1D19 TBC1D2 TBC1D20 TBC1D22A TBC1D22B TBC1D23 TBC1D29P TBC1D2B TBC1D31 TBC1D32 TBC1D4 TBC1D5 TBC1D8 TBC1D8-AS1 TBC1D9 TBC1D9B TBCA TBCB TBCCD1 TBCD TBCEL
TBL1X TBL1XR1 TBP TBPL1 TBR1 TBX15 TBX18 TBX19 TBX22 TBX3 TBXAS1 TCAF1 TCEA1 TCEA1P4 TCEAL8 TCEAL9P1 TCEANC2 TCERG1 TCF12 TCF19 TCF4 TCF7L2 TCHHL1 TCHP TCL1A
TCN1 TCN2 TCP1 TCP10L3 TCP11L2 TCTA TDH TDO2 TDP2 TDRD12 TDRD3 TDRD5 TDRD7 TDRD9 TDRKH TEAD1 TEC TECPR1 TEDC2 TEDC2-AS1 TEF TEFM TEKT1 TEKT3 TENM1
TENM2 TENM4-AS1 TENT2 TENT4A TENT4B TERF1 TERF2 TES TESK2 TESMIN TESPA1 TEX10 TEX15 TEX2 TEX26 TEX261 TEX264 TEX38 TEX41 TEX9 TF TFAP2A TFB1M TFB2M TFDP2
TFEB TFF1 TFF3 TFIP11 TFIP11-DT TFPI TFPT TFR2 TFRC TG TGFBI TGFBR1 TGFBR2 TGFBR3 TGIF1 TGOLN2 TGS1 THADA THAP1 THAP10 THAP12 THAP2 THAP5 THAP9-AS1 THBS1
THBS2 THBS3 THBS4 THBS4-AS1 THEM4 THEM6 THG1L THNSL2 THOC1 THOC2 THOC5 THOC7 THRAP3P1 THRB THRSP THSD4 THSD7A THTPA THUMPD2 THYN1 TIA1 TIAL1 TIAM2 TIGAR TIGD1
TIGD2 TIMELESS TIMM10 TIMM29 TIMM44 TIMM50 TINF2 TIPARP TIPIN TIRAP-AS1 TJAP1 TJP2 TK2 TKT TLCD1 TLCD2 TLCD3B TLCD4 TLCD4-RWDD3 TLCD5 TLE2 TLE3 TLE4 TLE6 TLK1
TLK2 TLL2 TLN1 TLN2 TLR1 TLR5 TLR6 TLR7 TM2D1 TM2D2 TM2D3 TM4SF1 TM4SF1-AS1 TM4SF19-AS1 TM4SF4 TM7SF3 TM9SF3 TMBIM4 TMBIM6 TMC1 TMC2 TMCC1 TMCC2 TMCO4 TMCO5A
TMCO6 TMED10 TMED2 TMED3 TMED7 TMED7-TICAM2 TMED8 TMEM101 TMEM105 TMEM106B TMEM106C TMEM109 TMEM109-DT TMEM120B TMEM125 TMEM126A TMEM126B TMEM127 TMEM131L TMEM134 TMEM135 TMEM138 TMEM139 TMEM140 TMEM141
TMEM144 TMEM14B TMEM14C TMEM154 TMEM156 TMEM161A TMEM161B TMEM161B-DT TMEM165 TMEM167A TMEM167B TMEM168 TMEM17 TMEM176B TMEM177 TMEM178A TMEM18 TMEM182 TMEM183AP1 TMEM184A TMEM184C TMEM185A TMEM200C TMEM205 TMEM208
TMEM209 TMEM212 TMEM214 TMEM220 TMEM229B TMEM232 TMEM234 TMEM236 TMEM237 TMEM238 TMEM238L TMEM240 TMEM242 TMEM243 TMEM245 TMEM246-AS1 TMEM248 TMEM25 TMEM252 TMEM255B TMEM26 TMEM260 TMEM263 TMEM266 TMEM273
TMEM33 TMEM35B TMEM39B TMEM41A TMEM41B TMEM45A TMEM50B TMEM51 TMEM54 TMEM59 TMEM60 TMEM62 TMEM63A TMEM64 TMEM65 TMEM67 TMEM68 TMEM70 TMEM78 TMEM79 TMEM86A TMEM87A TMEM94 TMEM97P1 TMF1
TMOD1 TMOD2 TMOD3 TMPO TMPRSS11B TMPRSS11D TMPRSS11E TMPRSS11F TMPRSS11GP TMPRSS12 TMPRSS13 TMPRSS3 TMPRSS4 TMPRSS6 TMPRSS7 TMSB10 TMT1A TMT1B TMTC1 TMTC2 TMTC3 TMUB1 TMX1 TMX2 TMX2-CTNND1
TMX3 TMX4 TNC TNFAIP1 TNFAIP2 TNFAIP3 TNFAIP6 TNFAIP8 TNFRSF10A-DT TNFRSF10B TNFRSF10C TNFRSF10D TNFRSF11A TNFRSF11B TNFRSF17 TNFSF10 TNFSF13 TNFSF15 TNFSF8 TNIK TNIP1 TNIP2 TNIP3 TNK1 TNKS
TNKS2 TNKS2-DT TNNI3K TNNT2 TNPO1 TNRC18 TNRC6A TNRC6B TNRC6C TNS1 TOB1 TOB1-AS1 TOB2 TOE1 TOGARAM1 TOM1 TOM1L1 TOMM20 TOMM22P6 TOMM5 TOMM70 TOP2B TOP3A TOP3B TOP6BL
TOPAZ1 TOPBP1 TOPORS TOR1AIP1 TOX2 TOX3 TOX4 TP53 TP53BP1 TP53BP2 TP53I11 TP53I13 TP53INP2 TP53RK TP53TG1 TP53TG5 TPCN1 TPD52 TPD52L1 TPGS2 TPH1 TPH2 TPK1 TPM1 TPM3
TPM4 TPP1 TPP2 TPR TPRG1 TPRG1-AS2 TPRG1LP1 TPRKB TPST1 TPST2 TPT1 TPTE2P3 TRA2B TRAF3IP2 TRAF3IP2-AS1 TRAJ1 TRAJ14 TRAJ16 TRAJ20 TRAJ21 TRAJ22 TRAJ3 TRAJ30 TRAJ32 TRAJ33
TRAJ38 TRAJ40 TRAJ48 TRAJ50 TRAJ7 TRAK1 TRAK2 TRAM1L1 TRAPPC1 TRAPPC10 TRAPPC12 TRAPPC2 TRAPPC3 TRAPPC3L TRAPPC4 TRAPPC8 TRAPPC9 TRAV13-1 TRAV13-2 TRAV17 TRAV24 TRAV25 TRAV32 TRAV33 TRAV34
TRAV5 TRAV6 TRAV8-6 TRBD1 TRBV10-2 TRBV11-3 TRBV15 TRBV16 TRBV20OR9-2 TRBV24-1 TRBV30 TRBV6-3 TRBV6-4 TRBV6-6 TRBV6-7 TRBV7-9 TRD-AS1 TRDD1 TRDD2 TRDJ4 TRDMT1 TRDV2 TREML3P TRGJP TRGV11
TRGV7 TRIB1 TRIDDENT TRIM24 TRIM25 TRIM27 TRIM33 TRIM36 TRIM37 TRIM38 TRIM4 TRIM43 TRIM44 TRIM47 TRIM49D2 TRIM53CP TRIM54 TRIM55 TRIM59 TRIM59-IFT80 TRIM62 TRIM64FP TRIM66 TRIM69 TRIM80P
TRIM9 TRIML2 TRIO TRIP11 TRIP12 TRIP4 TRIQK TRIT1 TRMO TRMT13 TRMT1L TRMT44 TRMT5 TRMT61A TRMU TRNT1 TROAP TRPA1 TRPC1 TRPC3 TRPC4AP TRPC6P3 TRPC6P7 TRPC7 TRPM1
TRPM7 TRPM8 TRPS1 TRPS1-AS1 TRPV6 TRRAP TRUB2 TSC1 TSC22D1 TSC22D1-AS1 TSC22D2 TSC22D3 TSEN15 TSEN2 TSFM TSG101 TSGA10 TSHB TSHR TSHZ1 TSHZ2 TSKU TSKU-AS1 TSLIG1 TSLIG3B
TSN TSNAX TSPAN1 TSPAN14 TSPAN18 TSPAN19 TSPAN5 TSPAN6 TSPAN8 TSPOAP1 TSPYL1 TSPYL4 TSSK3 TSTD2 TTC1 TTC12 TTC12-DT TTC13 TTC14 TTC14-DT TTC17 TTC19 TTC21A TTC21B TTC23
TTC23L-AS1 TTC27 TTC3 TTC32 TTC36 TTC38 TTC39B TTC39C TTC4 TTC5 TTC6 TTC7A TTC7B TTC7B-AS1 TTC7B-AS2 TTC8 TTF2 TTI2 TTK TTLL2 TTLL5 TTLL7 TTN TTR TTTY15
TUBA1B TUBA1C TUBA4B TUBA8 TUBAL3 TUBAP10 TUBAP11 TUBAP2 TUBB TUBB2A TUBB4B TUBB8P1 TUBB8P6 TUBB8P7 TUBBP6 TUBD1 TUBE1 TUBGCP3 TUBGCP5 TUBGCP6 TUFMP1 TUFT1 TULP4 TUSC1 TUSC7
TUT4 TUT7 TVP23C TWF1 TWF2 TWF2-DT TXLNA TXLNB TXLNG TXLNGY TXN TXNDC11 TXNDC12 TXNDC15 TXNDC16 TXNDC17 TXNIP TXNL1 TXNL4A TXNRD1 TXNRD1-AS1 TXNRD2 TXNRD3NB TYRP1 TYSND1
TYW2 TZMP1 U2AF2 U2SURP U3 U47924.2 U8 UACA UAP1 UBA2 UBA3 UBA5 UBA52 UBA6 UBAC2 UBAC2-AS1 UBALD2 UBAP1L UBAP2L UBBP4 UBC UBE2B UBE2D1 UBE2D2 UBE2D3
UBE2D4 UBE2E3 UBE2F UBE2F-SCLY UBE2G1 UBE2G2 UBE2H UBE2I UBE2K UBE2M UBE2N UBE2Q2 UBE2R2 UBE2S UBE2U UBE2V1 UBE2V2 UBE2W UBE2WP1 UBE3A UBE4A UBE4B UBFD1 UBL3 UBL4A
UBLCP1 UBN1 UBOX5 UBP1 UBQLN1 UBQLN1-AS1 UBQLN2 UBR1 UBR3 UBR4 UBR5 UBTD1 UBXN10-AS1 UBXN4 UBXN6 UBXN7 UBXN7-AS1 UBXN8 UCA1 UCHL3 UCHL5 UCK2 UCKL1 UCP3 UFC1
UFL1 UFM1 UGCG UGDH UGDH-AS1 UGGT1 UGGT2 UGP2 UGT1A1 UGT1A13P UGT1A6 UGT2A2 UGT2A3 UGT2B10 UGT2B11 UGT2B11-AS1 UGT2B15 UGT2B26P UGT2B28 UGT2B7 UHRF1 UHRF2 UIMC1 ULK2 ULK3
UMAD1 UMOD UMODL1 UMPS UNC13B UNC13C UNC50 UNC5C UNC5D UNC79 UNC80 UNCX UPF1 UPF3A UQCC1 UQCC2 UQCC6 UQCRB UQCRB-AS1 UQCRC2 UQCRFS1 UQCRQ URB1 URGCP URI1
URM1 UROD USF1 USF3 USO1 USP10 USP15 USP17L7 USP2 USP2-AS1 USP21 USP22 USP24 USP25 USP28 USP3 USP30 USP32 USP33 USP34 USP34-DT USP35 USP37 USP4 USP40
USP41P USP43 USP44 USP45 USP47 USP48 USP5 USP53 USP54 USP6NL USP7 USP7-AS1 USP7P1 USP8 USPL1 UST UTP11 UTP14C UTP15 UTP18 UTP20 UTP23 UTP25 UTP3 UTP4
UTP6 UTRN UTS2 UTS2B UVRAG UXT VAMP1 VAMP8 VANGL1 VAPA VAPB VARS1 VARS2 VASP VAT1 VAV1 VAV3 VAX1 VCAM1 VCL VCP VCPKMT VDAC1 VDAC2 VDAC3
VEPH1 VEZF1 VEZT VGLL3 VILL VIM VIM-AS1 VIPAS39 VLDLR-AS1 VMA12 VMAC VMP1 VN1R105P VN1R4 VN1R65P VN1R6P VN1R99P VNN3P VOPP1 VPREB3 VPS11 VPS13A VPS13B VPS13C VPS13D
VPS18 VPS26A VPS26B VPS26BP1 VPS26C VPS33A VPS33B VPS35 VPS35L VPS36 VPS37A VPS37C VPS39 VPS41 VPS45 VPS4A VPS50 VPS51 VPS53 VPS72 VPS8 VRK1 VRK3 VSIG10 VSNL1
VSTM4 VTA1 VTRNA1-1 VTRNA1-2 VTRNA1-3 VWA2 VWA3A VWA3B VWA5A VWA5B1 VWA8 VWA8P1 VWC2 VWC2L VXN WAC WARS2 WARS2-AS1 WASHC3 WASHC4 WASHC5 WDFY3 WDFY3-AS2 WDFY4 WDHD1
WDPCP WDR1 WDR11 WDR11-DT WDR12 WDR13 WDR19 WDR20 WDR25 WDR26 WDR27 WDR35 WDR35-DT WDR37 WDR41 WDR43 WDR44 WDR45B WDR47 WDR49 WDR59 WDR6 WDR62 WDR64 WDR73
WDR74 WDR76 WDR77 WDR82 WDR83 WDR83OS WDR89 WDR93 WDTC1 WEE1 WEE2 WEE2-AS1 WEE2P1 WFDC10B WFDC11 WFDC13 WFDC21P WFDC6 WHAMMP4 WIPF1 WIPF1-AS1 WIPI1 WLS WNK1 WNT16
WNT5A WNT5B WRAP53 WRN WRNIP1 WSB2 WSCD2 WTAP WWC1 WWP1 WWP2 WWTR1 XAB2 XBP1 XIAPP3 XIRP2 XKR3 XKR9 XPA XPC XPO1 XPO6 XPOT XPOTP1 XPR1
XRCC3 XRCC6P2 XRCC6P3 XRN1 XRRA1 XXYLT1 YAE1 YAE1-DT YAF2 YAP1 YARS1 YARS2 YBX1 YBX3 YDJC YES1 YIF1A YIF1B YIPF2 YIPF3 YJU2 YJU2B YKT6 YLPM1 YOD1
YPEL1 YPEL3 YPEL3-DT YTHDC2 YTHDF2 YWHAG YWHAH YWHAQ YWHAQP10 YWHAZ YY1 YY1AP1 Y_RNA Z82217.1 Z82244.1 Z82244.2 Z93241.1 Z93930.2 Z98884.1 Z98884.2 Z98941.1 Z99758.1 ZACN ZAN ZAR1
ZBBX ZBED11 ZBED3-AS1 ZBED5 ZBED8 ZBED8L ZBP1 ZBTB10 ZBTB11-AS1 ZBTB14 ZBTB20 ZBTB21 ZBTB33 ZBTB38 ZBTB40 ZBTB41 ZBTB42 ZBTB43 ZBTB44 ZBTB45 ZBTB46 ZBTB49 ZBTB7C ZBTB8A ZC2HC1A
ZC2HC1C ZC3H11A ZC3H12A ZC3H12C ZC3H13 ZC3H14 ZC3H15 ZC3H18 ZC3H3 ZC3H4 ZC3H7A ZC3H7B ZC3HAV1 ZC4H2 ZCCHC14 ZCCHC17 ZCCHC2 ZCCHC4 ZCCHC7 ZCCHC8 ZCCHC9 ZCWPW1 ZCWPW2 ZDBF2 ZDHHC1
ZDHHC12 ZDHHC14 ZDHHC16 ZDHHC17 ZDHHC2 ZDHHC20 ZDHHC23 ZDHHC3 ZDHHC4 ZDHHC5 ZEB1 ZEB1-AS1 ZEB2 ZEB2-AS1 ZFAND1 ZFAND2AP2 ZFAND3 ZFAND3-DT ZFAND4 ZFAND6 ZFAT ZFC3H1 ZFHX2 ZFHX3 ZFHX3-AS1
ZFHX4 ZFHX4-AS1 ZFP1 ZFP2 ZFP30 ZFP36 ZFP36L1 ZFP57 ZFP62 ZFP69B ZFP82 ZFTRAF1 ZFX ZFX-AS1 ZFYVE1 ZFYVE16 ZFYVE21 ZFYVE26 ZG16B ZGRF1 ZHX1 ZHX1-C8orf76 ZHX3 ZIC2 ZIM2-AS1
ZKSCAN1 ZKSCAN2 ZKSCAN8 ZMAT1 ZMAT4 ZMIZ1 ZMIZ2 ZMPSTE24 ZMYM2 ZMYM4 ZMYM6 ZMYND10 ZMYND11 ZMYND8 ZNF106 ZNF107 ZNF12 ZNF133 ZNF142 ZNF143 ZNF146 ZNF148 ZNF175 ZNF181 ZNF195
ZNF2 ZNF200 ZNF205 ZNF207 ZNF213 ZNF213-AS1 ZNF214 ZNF215 ZNF217 ZNF219 ZNF22 ZNF22-AS1 ZNF224 ZNF232 ZNF232-AS1 ZNF234 ZNF235 ZNF236 ZNF24 ZNF248 ZNF25 ZNF25-DT ZNF251 ZNF252P ZNF252P-AS1
ZNF254 ZNF26 ZNF260 ZNF263 ZNF266 ZNF271P ZNF274 ZNF276-AS1 ZNF277-AS1 ZNF280B ZNF280D ZNF281 ZNF282 ZNF285 ZNF286A ZNF286B ZNF295-AS1 ZNF300 ZNF304 ZNF317 ZNF318 ZNF320 ZNF326 ZNF333 ZNF335
ZNF337-AS1 ZNF33A ZNF33B ZNF341-AS1 ZNF346 ZNF347 ZNF35 ZNF354B ZNF366 ZNF37BP ZNF384 ZNF385B ZNF385D ZNF391 ZNF395 ZNF397 ZNF398 ZNF410 ZNF420 ZNF423 ZNF425 ZNF432 ZNF433 ZNF433-AS1 ZNF438
ZNF444 ZNF445 ZNF451 ZNF461 ZNF470 ZNF473 ZNF474 ZNF474-AS1 ZNF475 ZNF483 ZNF484 ZNF490 ZNF493 ZNF501 ZNF503 ZNF503-AS1 ZNF503-AS2 ZNF512B ZNF513 ZNF514 ZNF518A ZNF521 ZNF529 ZNF529-AS1 ZNF532
ZNF543 ZNF549 ZNF550 ZNF552 ZNF554 ZNF559 ZNF559-ZNF177 ZNF560 ZNF561 ZNF565 ZNF567 ZNF568 ZNF56P ZNF575 ZNF578 ZNF580 ZNF581 ZNF583 ZNF585A ZNF585B ZNF586 ZNF587 ZNF608 ZNF609 ZNF611
ZNF614 ZNF620 ZNF621 ZNF623 ZNF624 ZNF627 ZNF638 ZNF639 ZNF641 ZNF644 ZNF654 ZNF655 ZNF664 ZNF667 ZNF670 ZNF670-ZNF695 ZNF672 ZNF678 ZNF680 ZNF689 ZNF697 ZNF700 ZNF703 ZNF704 ZNF705A
ZNF706 ZNF713 ZNF717 ZNF721 ZNF736 ZNF736P10Y ZNF74 ZNF740 ZNF749 ZNF76 ZNF766 ZNF770 ZNF775 ZNF776 ZNF780A ZNF780B ZNF782 ZNF784 ZNF789 ZNF793 ZNF793-AS1 ZNF799 ZNF8 ZNF8-DT ZNF8-ERVK3-1
ZNF800 ZNF81 ZNF813 ZNF814 ZNF821 ZNF829 ZNF83 ZNF836 ZNF839 ZNF84 ZNF841 ZNF843 ZNF850 ZNF878 ZNF888 ZNF891 ZNF892 ZNF91 ZNG1A ZNG1E ZNG1F ZNHIT2 ZNHIT3 ZNHIT6 ZNRF1
ZP2 ZP3RP ZPLD2P ZRANB2-DT ZSCAN16 ZSCAN20 ZSCAN30 ZSCAN5B ZSCAN5C ZSWIM7 ZW10 ZWILCH ZXDA ZYG11A ZZZ3
